Set: integration
Species: Homo sapiens
Database: Harmonizome dataset GeneRIF Biological Term Annotations
Set type: biological term
Association: gene-biological term associations from literature-supported statements describing functions of genes
Measurement: association by literature curation

Genes (191):
PML, HLA-DQA1, CRP, NUP153, CTNNB1, FOXP1, PKP2, MRE11, BRD2, YWHAZ, PTPN1, XRCC5, CHRM3, CASZ1, KRAS, APOBEC3C, TIMM21, PSEN1, NPM1, PSIP1, DCLRE1C, CEBPA, VBP1, SLC10A2, APOBEC3G,
COL6A1, RAPGEF3, UBE3A, CDH1, TRPM4, PTK2B, PTK2, SMARCB1, FOSL1, PPIA, KLF5, FGFR1, DOCK7, APOBEC3F, RGS2, MAPK8, ESR1, HSPA5, PGR, P2RX7, CDC20, MCM3AP, TDP2, SATB1, FLT3,
KMT2B, RARB, FOS, STS, WNT5A, AKT1, ARHGEF1, TNPO3, RNF8, HBB, TP53, TSPO, SST, ADORA2A, SOX2, RAD18, APOA1, NOVA1, GEMIN2, RAD51, IRF3, CRHR2, MYC, KISS1, MIR155,
S100P, DRD2, TOX4, ERBB4, H1-1, USP19, ABL1, WAS, BCR, DKK1, MYCN, PRKDC, NOTCH1, HSP90AA1, PIN1, SERPINB5, GNRH1, EGFR, LIPC, BACH2, SIRPA, ID1, H1-3, EIF4E, UHRF1,
TSC2, CD28, ESR2, LRPPRC, NBN, NEWENTRY, MKI67, HPRT1, CREBBP, NR4A2, CD151, PDIA3, RELN, IRF6, PRPF19, CDC42, BRD3, IKZF1, CD38, ATR, CCN2, ADAM15, FABP4, ACADVL, SOS1,
MAPK1, NDUFAF6, DLC1, POLD4, CD47, FOXP2, GPS1, KEL, RAC1, KITLG, BUB3, BMI1, IL6, WNT4, MED12, ZNF350, NOS3, CLDN4, PARP1, NUP98, CSRP1, ITPK1, SGK1, BRD4, STAT1,
NHERF2, FEN1, RFPL3, HTT, AAVS1, TERT, STAT3, SMAD1, EIF3I, UXT, PDLIM2, DPP6, PLEKHG2, MX2, PTEN, POU5F1, NUP62, VAV1, MTOR, RIGI, PPRC1, CTSL, TGFB1, ID2, AURKB,
CYP19A1, SETMAR, RABGEF1, H1-2, CXCL8, FGF2, KAT5, CD3E, NFKB1, HRAS, PRSS3P2, TAPBP, MUL1, SLC6A4, ATM, TRIM28
